CHORDC1
Homo sapiens, miEAA, miRTarBase mature

microRNAs (71):
- hsa-miR-1273h-5p
- hsa-miR-1324
- hsa-miR-144-3p
- hsa-miR-149-3p
- hsa-miR-16-5p
- hsa-miR-1827
- hsa-miR-186-3p
- hsa-miR-204-5p
- hsa-miR-211-5p
- hsa-miR-2115-3p
- hsa-miR-221-3p
- hsa-miR-222-3p
- hsa-miR-223-5p
- hsa-miR-26a-5p
- hsa-miR-26b-5p
- hsa-miR-297
- hsa-miR-30b-3p
- hsa-miR-30c-1-3p
- hsa-miR-30c-2-3p
- hsa-miR-32-3p
- hsa-miR-34b-3p
- hsa-miR-361-5p
- hsa-miR-3689a-3p
- hsa-miR-3689b-3p
- hsa-miR-3689c
- hsa-miR-3924
- hsa-miR-3929
- hsa-miR-3938
- hsa-miR-4476
- hsa-miR-4478
- hsa-miR-4524b-3p
- hsa-miR-4649-3p
- hsa-miR-4728-5p
- hsa-miR-4755-5p
- hsa-miR-4775
- hsa-miR-4781-3p
- hsa-miR-485-5p
- hsa-miR-5006-3p
- hsa-miR-511-3p
- hsa-miR-551b-5p
- hsa-miR-5580-3p
- hsa-miR-5584-3p
- hsa-miR-567
- hsa-miR-568
- hsa-miR-574-5p
- hsa-miR-605-5p
- hsa-miR-6077
- hsa-miR-6079
- hsa-miR-623
- hsa-miR-665
- hsa-miR-6779-5p
- hsa-miR-6780a-5p
- hsa-miR-6785-5p
- hsa-miR-6788-5p
- hsa-miR-6799-5p
- hsa-miR-6808-5p
- hsa-miR-6828-5p
- hsa-miR-6832-3p
- hsa-miR-6867-5p
- hsa-miR-6875-3p
- hsa-miR-6876-5p
- hsa-miR-6883-5p
- hsa-miR-6884-5p
- hsa-miR-6893-5p
- hsa-miR-7-5p
- hsa-miR-7106-5p
- hsa-miR-7160-5p
- hsa-miR-8065
- hsa-miR-887-5p
- hsa-miR-940
- hsa-miR-9500
